growth of a germarium-derived egg chamber
Drosophila melanogaster, Gene Ontology annotations

Growth of the egg chamber between the time it leaves the germarium and the onset of vitellogenesis. During this time both nurse cells and the oocyte undergo developmental changes including nuclear organization and cytoplasmic growth. An example of this is found in Drosophila melanogaster.

Identifier: GO:0007295
Synonyms: egg chamber growth
Parent terms: is a developmental process involved in reproduction; is a developmental growth; part of oogenesis
Child terms with annotated genes: oocyte growth in germarium-derived egg chamber (2)
Aspect: biological process
Evidence codes: IMP mutant phenotype

Genes annotated directly (9):
- Septin2 (Septin 2): involved in, IMP PMID:24433211
- shd (shade): involved in, IMP PMID:14610274
- Rab10 (Rab10): involved in, IMP PMID:23369713
- Cul2 (Cullin 2): involved in, IMP PMID:21869472
- Dg (Dystroglycan): involved in, IMP PMID:17355978
- chico (chico): involved in, IMP PMID:11180967
- Nup154 (Nucleoporin 154kD): involved in, IMP PMID:9732281
- kug (kugelei): involved in, IMP PMID:19906848
- Cul5 (Cullin 5): involved in, IMP PMID:21869472

Further genes annotated to more specific terms (1):
cup
